Organism: Homo sapiens
Source: Enrichr library DepMap WG CRISPR Screens Broad CellLines 2019
Set type: genes whose CRISPR knockout reduces the fitness of a cancer cell line
Resource: https://depmap.org/

Genes (417):
KLHDC8A CRX ATP5PF ARPC2 NMNAT1 MAP3K11 CERCAM NDUFS1 CDK10 YAP1 KRT17 IRF2BP2 DDA1 BCL9L NDUFC2 DLX3 WDR48 HAX1 AHCYL1 CCDC144NL MSL1 CDH15 ZNF511 GPRIN3 NAMPT
UPF3A NDUFB7 BORCS7 HNRNPH3 RREB1 ASPM UGP2 POLQ RNASEH2A UBE2Z ELL3 RTN4RL2 MGAT1 FUBP1 FCHO2 PARVA ITGB1 PUM1 GDF11 PSD4 CCDC137 C2orf68 PGP RITA1 HNRNPCL1
PYGM TBC1D9B TSSK3 COP1 OSBP TGFBRAP1 APOC1 ZMIZ1 UBE2K GOLGA6L10 WDR88 MTRF1L VPS4A EHBP1L1 C3orf38 SCAF4 MAPKAP1 RFK GUCA2A SLC39A6 GPAT2 FECH RMND5A H2BC21 NDUFAF1
SYT15 ZNF335 HNRNPA1L2 ILK H2BC12 COX11 CCDC144A WDR83 SGPP1 CEP135 RAB10 NPM3 FBXO28 CAD MARCHF5 NFE2 HES6 NAA40 TBL1XR1 ARHGEF7 HMCES RASA4 VSIG10L USP1 TADA1
LCN10 H2AC18 RNF41 CABP4 DOLPP1 SLC3A2 SLC25A28 PXN RETNLB KATNA1 TMEM41B GOLGA6D H2AC11 SLC11A2 GPR45 ASF1B DNAJC13 KHSRP HIKESHI BET1 GGNBP2 RBM5 CIP2A INO80B GOLGA6L6
COQ7 DMKN MBTD1 COX10 KLF16 TRAF2 RAD1 ATP5PB SHLD1 STT3B TAF13 DCPS EXTL1 PYURF NDUFAF7 H3C11 H2BC3 GTF2H2 NAA30 DPF2 SLBP TADA2B ABRAXAS1 FIBP SLC1A5
TIPRL OST4 FAAP24 DDX19B RBM18 HK2 MPC2 BLTP2 LUC7L2 ELOVL1 LIN54 FH C12orf56 PTTG1 ZC3H10 ARMC6 MRPS28 PPME1 NSRP1 GCSH FOXRED1 IRX3 CD151 NFATC2IP MTMR9
CWC25 IPPK TSSK4 DENND4C PTMA ADAT3 ABCG1 ZDHHC7 HCRTR1 SREK1 OR1E2 PAICS C1orf74 SPNS1 C1QTNF1 DERL2 WASHC5 FERMT1 LLGL2 MZB1 TTC14 CAND1 CCDC12 YWHAE EIF3J
OGDH MED25 RPUSD4 MRPL11 HTRA2 MINDY1 KCNK5 MDC1 NUFIP1 GART EXOC2 CENPP SDF2L1 HYCC2 EAPP PFDN4 GRK2 KCNK4 WDR91 TAF12 SDHAF1 FPGS KRAS SYPL2 HSPA13
SFTPB NDUFB3 FDX2 ATP5F1A PIERCE1 TFPT MDK NISCH MRPL24 STK40 PRDX1 UMPS BOLA2 TMCO6 ADSS2 HSD11B1L CSH2 RPRD2 ATP6V0E1 ENSA PSME2 PGPEP1 TMEM278 ITGA3 WASHC3
DLST ODAD1 LIAS PPIAL4D ESPN PPP6R3 AVEN CYP27B1 SMUG1 KCTD10 LGALS9B TDP2 TRIP12 NFU1 KRTDAP LPAR2 TRIR PNRC2 SNAP29 DDN OR3A3 LTB4R2 SLC25A25 TRAPPC2L SNRPB2
RBM15 VPS54 SLC4A7 TNFRSF8 DET1 DDX17 LEMD2 TAF6L C16orf86 HS6ST1 SMARCC1 ATP5PO DHX29 NDUFS8 SMAGP VPS37C LIMS1 MYO10 TMEM240 PMM2 CENPL TAS2R10 PTCD1 MYCBP PFAS
NSMCE4A H2AC14 H2BC15 UFSP2 CHTF18 SLC2A1 ASH2L TTC7A TCF7L2 MTMR6 TMED10 GATAD1 TEPSIN EPB41L5 SP2 SCRT1 TPH2 KIF21B FKBP6 RPL13A TPBGL SUPT20H DDX39B MRPL51 KRTCAP2
CCDC74B MIMS1 COA5 NBPF15 RAB11A COMMD8 SLC39A10 RASA2 TYMS CAB39 ZNF24 MRPS2 OR4N2 JHY ATIC CHKA GFPT1 HAPLN2 MMACHC HNF1B CIT RPIA C8orf33 TAF5L PYGO2
DNAJB6 DDX28 RPE65 CSPG4 EAF1 SV2A SZRD1 GEN1 SERF2 TMEM127 MXRA7 ZZZ3 TBP DNAJB12 RFWD3 BRAT1 NDUFV2 ARID1A GJD3 LCMT1 YTHDF2 MIB1 HSBP1 RFFL PIK3CA
CTNNB1 VPS72 CTBP2 STRA13 BOD1L1 ATXN7L3 CDH5 NCOA4 PBLD DSCC1 MTR CEP68 PTAR1 SUDS3 UXS1 CYB5R4 NAGLU ITPKA GTF3C3 UCHL5 FANCM MRPL22 PPCDC IDH3A DPH2
ODR4 PCNX3 TSC22D2 ELP4 DTD2 CSF3R GNPNAT1 TRMT10C TBX3 SYVN1 XRCC1 GLS NDUFB9 TREML2 ZBTB7A NKX2-5 GTF2F1

Gene set: SNU-601
